Organism: Caenorhabditis elegans
Source: Gene Ontology annotations
Aspect: molecular function
Evidence codes: IBA biological aspect of ancestor

Genes annotated directly: contributes to, IBA (6):
exp-1, gab-1, lgc-34, lgc-35, lgc-38, lgc-43

GO term: GABA-gated chloride ion channel activity
Enables the transmembrane transfer of a chloride ion by a channel that opens when GABA has been bound by the channel complex or one of its constituent parts.
Identifier: GO:0022851
Parent terms: is a chloride channel activity; is a transmitter-gated monoatomic ion channel activity; is a ligand-gated monoatomic anion channel activity
